GO term: N-glycan processing
Species: Bos taurus
Database: Gene Ontology annotations
Description: The conversion of N-linked glycan (N = nitrogen) structures from the initially transferred oligosaccharide to a mature form, by the actions of glycosidases and glycosyltransferases. The early processing steps are conserved and play roles in glycoprotein folding and trafficking.
Identifier: GO:0006491
Synonyms: N-linked glycoprotein maturation
Parent terms: is a glycoprotein biosynthetic process; part of protein N-linked glycosylation
Child terms with annotated genes: N-glycan processing to lysosome (1)
Aspect: biological process
Evidence codes: IBA biological aspect of ancestor; IDA direct assay; IEA electronic annotation; ISS sequence or structural similarity

Genes annotated directly (8):
- FUT9 (fucosyltransferase 9): involved in, IEA; ISS
- MGAT4A (alpha-1,3-mannosyl-glycoprotein 4-beta-N-acetylglucosaminyltransferase A): involved in, IDA PMID:9565571; ISS
- POFUT3 (protein O-fucosyltransferase 3): involved in, IEA; ISS
- PRKCSH (PRKCSH beta subunit of glucosidase II): involved in, ISS; IBA
- ST8SIA1 (ST8 alpha-N-acetyl-neuraminide alpha-2,8-sialyltransferase 1): involved in, IBA
- ST8SIA3 (ST8 alpha-N-acetyl-neuraminide alpha-2,8-sialyltransferase 3): involved in, IBA; IEA
- ST8SIA4 (ST8 alpha-N-acetyl-neuraminide alpha-2,8-sialyltransferase 4): involved in, IEA; IBA
- ST8SIA5 (ST8 alpha-N-acetyl-neuraminide alpha-2,8-sialyltransferase 5): involved in, IBA

Genes annotated directly: involved in, IEA (4):
ST8SIA2, GANAB, POFUT4, MAN1C1

Further genes annotated to more specific terms (1):
- GNPTAB (N-acetylglucosamine-1-phosphate transferase subunits alpha and beta)
